MP_ABNORMAL_CENTRAL_PATTERN_GENERATOR_FUNCTION
Mus musculus, MSigDB 2026.2.Mm, Mammalian Phenotype Ontology

any functional anomaly of the neural networks that produce rhythmic patterned output without sensory input and underlie rhythmic motor patterns

Exact source: MP:0003880

Members (12):
Dscam, Efnb3, Dbx1, Epha4, Slc12a5, Chn1, Robo3, Slc17a6, Dmrt3, Kdm6b, Ndn, Ndufs4
